Organism: Homo sapiens
Source: CellMarker 2.0
Tissue: Pluripotent stem cell
Condition: normal

Marker genes (2):
- ALPL (alkaline phosphatase, biomineralization associated): reported as TNAP; experiment (PMID 25543152)
- CD38 (CD38 molecule): experiment (PMID 25543152)

Cell type: Primordial germ cell, Pluripotent stem cell
Cell Ontology: CL:0000670
Papers: SOX17 is a critical specifier of human primordial germ cell fate. Cell 2014 (PMID 25543152)
